Gene set: TRIB1
Species: Homo sapiens
Database: Enrichr library BioPlex 2017
Set type: proteins that physically interact with the named protein or belong to its complex
Resource: http://bioplex.hms.harvard.edu/

Genes (10):
- TRIB2 (tribbles pseudokinase 2)
- STK40 (serine/threonine kinase 40)
- UBE2E1 (ubiquitin conjugating enzyme E2 E1)
- DET1 (DET1 partner of COP1 E3 ubiquitin ligase)
- FOSL2 (FOS like 2, AP-1 transcription factor subunit)
- JUNB (JunB proto-oncogene, AP-1 transcription factor subunit)
- MALT1 (MALT1 paracaspase)
- PECR (peroxisomal trans-2-enoyl-CoA reductase)
- COP1 (COP1 E3 ubiquitin ligase)
- ISCA1 (iron-sulfur cluster assembly 1)
